cytosolic small ribosomal subunit
Danio rerio, Gene Ontology annotations

The small subunit of a ribosome located in the cytosol.

Identifier: GO:0022627
Parent terms: is a small ribosomal subunit; part of cytosolic ribosome
Aspect: cellular component
Evidence codes: IBA biological aspect of ancestor; IEA electronic annotation; ISS sequence or structural similarity

Genes annotated directly (4):
- rpsa (ribosomal protein SA): part of, IBA; IEA
- rps21 (ribosomal protein S21): part of, ISS; IBA
- rps28 (ribosomal protein S28): part of, ISS; IBA
- rps3a (ribosomal protein S3A): part of, IEA

Genes annotated directly: part of, IBA (6):
- faub (FAU ubiquitin like and ribosomal protein S30 fusion b)
- rps15a (ribosomal protein S15a)
- rps25 (ribosomal protein S25)
- rps4x (ribosomal protein S4 X-linked)
- rps7 (ribosomal protein S7)
- rps8a (ribosomal protein S8a)
